Gene-disease associations from all sources, text mining included, DisGeNET
Organism: Homo sapiens

Metatarsal synostosis: FBLN1, FGF9, HOXD13, SALL1
Metatropic Dysplasia Type 1: TRPV4
Metatropic dwarfism: TRPV4
Methemoglobinemia, Type I: CYB5R3, CYB5A, DIAPH1, DIPK2A
Methemoglobinemia, Type Ii: CYB5R3, CYB5A
Methionine measurement: CCT4, SUMF2, ASPG
Methioninuria: CBS
Methylcobalamin Deficiency, CblG Type: MTR, MTHFR
Methylcrotonyl-CoA carboxylase deficiency: MCCC1, MCCC2, MCC, PER2, MED17
Methylenetetrahydrofolate reductase deficiency: MTHFR, CYP7A1, SAA2, NR1H4, IKZF2
Methylmalonate Semialdehyde Dehydrogenase Deficiency: ALDH6A1, BBOF1
Methylmalonic Aciduria and Homocystinuria, CblD Type: MMADHC
Methylmalonic Aciduria due to Methylmalonyl-CoA Mutase Deficiency: MMUT, MAN2B1, MMACHC
Methylmalonic Aciduria, CblD Type, Variant 2: MMADHC
Methylmalonic Aciduria, mut(-) Type: MMUT
Methylmalonic Aciduria, mut(0) Type: MMUT
Methylmalonic acidemia with homocystinuria: MMACHC, PRDX1
Methylmalonic aciduria cblA type: MMAA
Methylmalonic aciduria cblB type: MMAB, MVK
Methylmalonic aciduria due to transcobalamin receptor defect: CD320
Methylmalonyl-CoA Epimerase Deficiency: MCEE
Methylmalonyl-Coenzyme A mutase deficiency: MMUT
Metopic depression: FGFR2
Metopic ridge: KMT2E
Metopic suture patent to nasal root: SETBP1
Mevalonic Aciduria: MVK, HMGCR, FDFT1
Michelin tire baby syndrome: MAPRE2, TUBB
Microbrachycephaly: EXOSC9
Microcephalic Osteodysplastic Primordial Dwarfism with Tooth Abnormalities: PCNT
Microcephalic Osteodysplastic Primordial Dwarfism, Type II: PCNT, CENPE
Microcephalic osteodysplastic primordial dwarfism types I and III: RNU4ATAC
Microcephalic primordial dwarfism Alazami type: LARP7, MIR302D, MIR367, MIR302CHG
Microcephalic sperm head: CFAP69
Microcephaly (-3 to -9 SD): IER3IP1
Microcephaly autosomal dominant: DPP6, KIF11
Microcephaly in adulthood: POC1A
Microcephaly with Chorioretinopathy, Autosomal Dominant: KIF11
Microcephaly with Chorioretinopathy, Autosomal Recessive: TUBGCP4, PLK4, TUBGCP6, TP53BP1
Microcephaly with Simplified Gyral Pattern: IER3IP1, MEF2C, RTTN, ASPM
Microcephaly, Primary Autosomal Recessive, 2: WDR62
